cellular carbohydrate biosynthetic process
Homo sapiens, Harmonizome dataset GO Biological Process Annotations 2015

The chemical reactions and pathways resulting in the formation of carbohydrates, any of a group of organic compounds based of the general formula Cx(H2O)y, carried out by individual cells. (Gene Ontology, GO_0034637)

Link: http://amigo.geneontology.org/amigo/term/GO:0034637
Set type: biological process

Genes (48):
- AGL (amylo-alpha-1,6-glucosidase and 4-alpha-glucanotransferase)
- AKT1 (AKT serine/threonine kinase 1)
- AKT2 (AKT serine/threonine kinase 2)
- ALG1 (ALG1 chitobiosyldiphosphodolichol beta-mannosyltransferase)
- B3GNT1
- B3GNT2 (UDP-GlcNAc:betaGal beta-1,3-N-acetylglucosaminyltransferase 2)
- B3GNT3 (UDP-GlcNAc:betaGal beta-1,3-N-acetylglucosaminyltransferase 3)
- B3GNT4 (UDP-GlcNAc:betaGal beta-1,3-N-acetylglucosaminyltransferase 4)
- B3GNT8 (UDP-GlcNAc:betaGal beta-1,3-N-acetylglucosaminyltransferase 8)
- B4GALT1 (beta-1,4-galactosyltransferase 1)
- BPNT2 (3'(2'), 5'-bisphosphate nucleotidase 2)
- CSGALNACT1 (chondroitin sulfate N-acetylgalactosaminyltransferase 1)
- CSGALNACT2 (chondroitin sulfate N-acetylgalactosaminyltransferase 2)
- EXT1 (exostosin glycosyltransferase 1)
- EXT2 (exostosin glycosyltransferase 2)
- GBE1 (1,4-alpha-glucan branching enzyme 1)
- GCK (glucokinase)
- GOT1 (glutamic-oxaloacetic transaminase 1)
- GYG1 (glycogenin 1)
- GYG2 (glycogenin 2)
- GYS1 (glycogen synthase 1)
- GYS2 (glycogen synthase 2)
- HAS1 (hyaluronan synthase 1)
- HAS2 (hyaluronan synthase 2)
- HAS3 (hyaluronan synthase 3)
- IMPA1 (inositol monophosphatase 1)
- IMPA2 (inositol monophosphatase 2)
- ISYNA1 (inositol-3-phosphate synthase 1)
- LALBA (lactalbumin alpha)
- LEP (leptin)
- NANS (N-acetylneuraminate synthase)
- NHLRC1 (NHL repeat containing E3 ubiquitin protein ligase 1)
- NR1D1 (nuclear receptor subfamily 1 group D member 1)
- PCK1 (phosphoenolpyruvate carboxykinase 1)
- PER2 (period circadian regulator 2)
- PGM1 (phosphoglucomutase 1)
- PGM2 (phosphoglucomutase 2)
- PGM2L1 (phosphoglucomutase 2 like 1)
- PGM5 (phosphoglucomutase 5)
- PHKG1 (phosphorylase kinase catalytic subunit gamma 1)
- PHKG2 (phosphorylase kinase catalytic subunit gamma 2)
- PPP1R3C (protein phosphatase 1 regulatory subunit 3C)
- PRKAG3 (protein kinase AMP-activated non-catalytic subunit gamma 3)
- RPS27A (ribosomal protein S27a)
- UBA52 (ubiquitin A-52 residue ribosomal protein fusion product 1)
- UBB (ubiquitin B)
- UBC (ubiquitin C)
- UGP2 (UDP-glucose pyrophosphorylase 2)
